Gene set: Cystadenocarcinoma, Serous
Species: Homo sapiens
Database: Harmonizome dataset HuGE Navigator Gene-Phenotype Associations
Set type: phenotype
Association: gene-phenotype associations by automated GWAS curation
Measurement: genetic association by text-mining

Genes (74):
NLK, ERCC4, PPP2R5C, ERCC8, DOCK4, MSH2, KIR2DL4, XRCC1, MLLT10, ABCB1, TERT, KIR2DL2, RB1, ERCC2, KIR3DS1, ABCC2, CDKN1A, KIR2DS3, PTEN, CHMP4C, HNF1B, BRCA1, KIR3DL2, MLH1, KIR3DL1,
EGFR, KLK3, FGFR2, KIR2DS5, KIR2DS2, KIR3DP1, ANKLE1, KRAS, ERCC3, MSH6, IL6, BABAM1, CYP1A1, KIR2DP1, ABCC1, AURKA, CDKN1B, PIK3CA, POLB, L1CAM, BRAF, XPA, LAPTM4B, KIR2DL5A, CDKN2B,
TP53, KIR2DL3, CCNE1, XPC, ERCC1, HLA-C, PPP2R1A, CDK2, VEGFA, PHLPP2, CDKN2A, KIR2DS4, ARID1A, CSMD1, KLK10, LRP1, CLPTM1L, KIR2DL5B, KIR2DS1, ERCC5, BRCA2, KIR3DL3, CTNNB1, KIR2DL1
